GO term: NAD-dependent protein lysine deacylase activity
Species: Danio rerio
Database: Gene Ontology annotations
Description: Catalysis of the reaction: N6-acyl-L-lysyl-[protein] + NAD+ + H2O = 2''-O-acyl-ADP-D-ribose + nicotinamide + L-lysyl-[protein].
Identifier: GO:0141218
Parent terms: is a acyltransferase activity, transferring groups other than amino-acyl groups; is a catalytic activity, acting on a protein; is a deacylase activity
Child terms with annotated genes: NAD-dependent protein lysine deacetylase activity (7); protein-succinyllysine desuccinylase activity (2); protein-glutaryllysine deglutarylase activity (1)
Aspect: molecular function
Evidence codes: IEA electronic annotation

Genes annotated directly (1):
- sirt2 (sirtuin 2 (silent mating type information regulation 2, homolog) 2 (S. cerevisiae)): enables, IEA

Further genes annotated to more specific terms (6):
im:6906574, si:dkey-103i16.6, sirt1, sirt3, sirt5, sirt7
